genistein BOSS
Homo sapiens, Enrichr library DSigDB

Set type: genes related to a drug: targets, kinase assay hits, perturbation signatures and literature links
Resource: http://tanlab.ucdenver.edu/DSigDB/DSigDBv1.0/

Genes (143):
TNF, RHO, MERTK, PPARD, RUNX2, NSG1, MID1, ROS1, ICAM1, POTEF, IGFBP1, ESR1, GINS1, CD44, NR1H4, KRIT1, CSN2, CYP3A4, CBL, BRCA1, PTEN, SLC25A20, CYCS, MMP2, PPARG,
EREG, CCNB1, HERC2, CYGB, BTF3P11, APEX1, TAOK1, PTGS1, DECR1, AHR, GEM, CASP8, PRDX2, TDP1, AKR1B1, AR, NR3C1, ERBB2, ELF3, PIM2, TLR4, TYRP1, PTK2B, ISYNA1, ABCA1,
EGF, NR0B1, ATP1B1, EDN1, NGF, INS, VEGFA, KRT10, PRRT2, EGFR, PGP, ATP8A2, SMN1, FN1, CBX8, GBA1, GYPE, AURKB, RAB9A, EPHB2, TNFRSF10B, ABCC3, GEN1, BBS9, VCAM1,
CYP1A2, RXRA, AGT, CEACAM1, CAV3, DDR2, NFKB1, NFE2L2, TNFSF11, TOP2A, CDT1, PCNA, HPGD, NPC1, TP53, OPTN, CDH2, RNASEH2A, LDHA, PNPLA3, IL10, CYP2C19, MPO, MPP2, PRG4,
PRKN, PGR, ITPKC, MMP9, SLC2A4, KISS1, NFKB2, IL4, CYP2C8, RNY4, HEBP1, SMARCA2, CASP3, ABCC10, SMN2, ESR2, TAS2R62P, MAPK3, IRF6, CDK1, MAP3K1, LEP, ACKR5, POLD4, ALB,
CXCL12, HMOX1, ATAD5, CHUK, SLC7A1, ACP1, BCL2, ABCC2, ROCK1, ABCG2, GPX1, NR1I2, THPO, PARP2, IL6, IRS4, CASP9, TSC1
